Organism: Homo sapiens
Source: Enrichr library huMAP
Set type: proteins that physically interact with the named protein or belong to its complex
Resource: http://proteincomplexes.org/

Genes (28):
- NOLC1 (nucleolar and coiled-body phosphoprotein 1)
- RPS8 (ribosomal protein S8)
- RPS9 (ribosomal protein S9)
- MKKS (MKKS centrosomal shuttling protein)
- RPS7 (ribosomal protein S7)
- MTHFD1 (methylenetetrahydrofolate dehydrogenase, cyclohydrolase and formyltetrahydrofolate synthetase 1)
- RPL6 (ribosomal protein L6)
- RPL27 (ribosomal protein L27)
- RPL13 (ribosomal protein L13)
- RPS15 (ribosomal protein S15)
- RPS27A (ribosomal protein S27a)
- ATP5F1A (ATP synthase F1 subunit alpha)
- RPL23A (ribosomal protein L23a)
- RPL26 (ribosomal protein L26)
- RPL27A (ribosomal protein L27a)
- NCKAP1 (NCK associated protein 1)
- RPL10 (ribosomal protein L10)
- RPS3A (ribosomal protein S3A)
- RPL3 (ribosomal protein L3)
- RPL36AL (ribosomal protein L36a like)
- RPS15A (ribosomal protein S15a)
- RPL30 (ribosomal protein L30)
- YBX1 (Y-box binding protein 1)
- RPL10A (ribosomal protein L10a)
- EEF1D (eukaryotic translation elongation factor 1 delta)
- RPL7 (ribosomal protein L7)
- EEF1A2 (eukaryotic translation elongation factor 1 alpha 2)
- RPL21 (ribosomal protein L21)

Set: EEF1G
